GAD Gene-Disease Associations
Organism: Homo sapiens
Source: Harmonizome
Gene-disease associations curated from genetic association studies

IL18 (apoplexy; atherosclerosis; brain ischemia; stroke; disease cluster belonging to disease group cardiovascular (Genetic Association Database))
PCK1, PCK2 (triglycerides; diabetes, type 2; lipoprotein; disease cluster belonging to disease group metabolic (Genetic Association Database))
KIR2DS4 (cytomegalovirus infections; epstein-barr virus infections; polyomavirus infections; recurrence; tumor virus infections; disease cluster belonging to disease group infection (Genetic Association Database))
CTLA4, TGFB1 (dengue hemorrhagic fever;; A dengue disease that occurs when a person experiences a second infection with a heterologous Dengue virus serotype, which is transmitted_by Aedes mosquito bite. The infection has_symptom hemorrhagic lesions of the skin, has_symptom thrombocytopenia, has_symptom reduction in the fluid part of the blood, and has_symptom high fever. (Human Disease Ontology, DOID_12206))
ADRB3, FABP2 (glucose; insulin resistance; disease cluster belonging to disease group metabolic (Genetic Association Database))
ACE, AGT, AGTR1 (coronary artery thrombosis; disease cluster belonging to disease group cardiovascular (Genetic Association Database))
AGER, NOS2 (type 2 diabetes (retinopathy); disease cluster belonging to disease group metabolic (Genetic Association Database))
IL6, MEFV, SAA1, SAA2, TNF (amyloidosis; familial mediterranean fever; disease cluster belonging to disease group metabolic (Genetic Association Database))
LRRK2 (aphasia, primary progressive; heredodegenerative disorders, nervous system; disease cluster belonging to disease group unknown (Genetic Association Database))
ERBB2 (advanced uterine cervical carcinoma; disease cluster belonging to disease group cancer (Genetic Association Database))
ACSL4, TPH2 (depression ; metabolic syndrome; disease cluster belonging to disease group metabolic (Genetic Association Database))
CDKN2A (familial melanoma)
TH (alcohol-withdrawal delirium)
F5 (autoimmune diseases; venous thrombosis; disease cluster belonging to disease group immune (Genetic Association Database))
TPH1 (anxiety disorder; depression; disease cluster belonging to disease group psych (Genetic Association Database))
MEFV (familial mediterranean fever; spondylitis, ankylosing; disease cluster belonging to disease group immune (Genetic Association Database))
COL2A1 (retinal detachment; OMIM mapping confirmed by DO. [SN]. (Human Disease Ontology, DOID_5327))
COLQ (end-plate acetylcholinesterase deficiency (type ic); disease cluster belonging to disease group other (Genetic Association Database))
ADRB3, FABP2, PLIN1, UCP1 (body weight; obesity; weight loss; disease cluster belonging to disease group metabolic (Genetic Association Database))
STS (ichthyosis, x-linked)
HFE (amyotrophic lateral sclerosis; hemochromatosis; disease cluster belonging to disease group neurological (Genetic Association Database))
LDLR (differential plasma lipoprotein response to simvastatin; disease cluster belonging to disease group other (Genetic Association Database))
CTLA4 (bronchitis, chronic)
F5 (hereditary thrombophilia.; disease cluster belonging to disease group other (Genetic Association Database))
RET, SDHB, SDHC, SDHD, VHL (adrenal gland neoplasms; multiple endocrine neoplasia type 2a; paraganglioma; pheochromocytoma; von hippel-lindau disease; disease cluster belonging to disease group cancer (Genetic Association Database))
HLA-G (pregnancy loss, recurrent; in vitro fertilization success; disease cluster belonging to disease group reproduction (Genetic Association Database))
ACP1, ADA, APOE, CETP (coronary artery disease; diabetes mellitus type ii; diabetes mellitus, type 2; disease cluster belonging to disease group cardiovascular (Genetic Association Database))
LEPR (leukemia; leukemia, myeloid, acute; precursor cell lymphoblastic leukemia-lymphoma; disease cluster belonging to disease group cancer (Genetic Association Database))
GSTM1, MTHFR, TP53 (down syndrome; ehlers-danlos syndrome; disease cluster belonging to disease group developmental (Genetic Association Database))
FTSJ1, MECP2 (mental retardation, x-linked)
